Organism: Homo sapiens
Source: Enrichr library ClinVar 2025
Set type: genes associated with a disease
Resource: https://www.ncbi.nlm.nih.gov/clinvar/

Genes (29):
ALDH18A1, ANO3, APTX, ASXL3, ATP1A3, CLCN2, DNM1L, EYA1, GFPT1, GPC3, HEXA, KCNA1, KCNC3, KCND3, KCNJ11, KCNQ5, MFSD8, NKX2-1, PNPT1, POLR3A, PRKCG, SACS, SCN8A, SEC23B, SETD2,
SLC6A20, SPG7, TRIO, WFS1

Gene set: HEREDITARY ATAXIA
